# Sertoli cell fate commitment

Organism: Homo sapiens
Source: Gene Ontology annotations
Aspect: biological process
Evidence codes: IEA electronic annotation

The process in which the cellular identity of Sertoli cells is acquired and determined.

Genes annotated directly (1):
- RARA (retinoic acid receptor alpha): involved in, IEA

Identifier: GO:0060010
Parent terms: is a developmental process involved in reproduction; is a epithelial cell fate commitment; part of Sertoli cell differentiation
